Relations of Homo sapiens RITA1 in curated interaction databases, through Pathway Commons

RITA1 interacts with APP (BioGRID) [PMID 21244100, 21832049]; CEP350 (BioGRID) [PMID 33961781]; CEP43 (BioGRID) [PMID 33961781]; COL4A2 (BioGRID) [PMID 33961781]; COLGALT1 (BioGRID) [PMID 33961781]; COLGALT2 (BioGRID) [PMID 33961781]; DCP1A (IntAct/BioGRID) [PMID 25416956, 31515488]; GOLGA2 (IntAct/BioGRID) [PMID 21516116, 25416956]; HNF4A (BIND) [PMID 14988562]; HOOK2 (IntAct/BioGRID) [PMID 21516116]; MAIP1 (BioGRID) [PMID 35701858]; NEK2 (IntAct) [PMID 21102556]; PCNT (IntAct) [PMID 21102556]; PLOD3 (BioGRID) [PMID 33961781]; PPP2R3C (BioGRID) [PMID 33961781]; PPP3CC (BioGRID) [PMID 33961781]; PSMA1 (BioGRID) [PMID 35701858]; PSMA2 (BioGRID) [PMID 35701858]; PSMA3 (BioGRID) [PMID 35701858]; PSMA4 (BioGRID) [PMID 35701858]; PSMA5 (BioGRID) [PMID 35701858]; PSMA6 (BioGRID) [PMID 35701858]; PSMA7 (BioGRID) [PMID 35701858]; PSMB1 (BioGRID) [PMID 35701858]; PSMB2 (BioGRID) [PMID 35701858].
RITA1 interacts with PSMB3 (BioGRID) [PMID 35701858]; PSMB4 (BioGRID) [PMID 35701858]; PSMB5 (BioGRID) [PMID 35701858]; PSMB6 (BioGRID) [PMID 35701858]; PSMB7 (BioGRID) [PMID 35701858]; PSMB9 (BioGRID) [PMID 35701858]; PSMC1 (BioGRID) [PMID 35701858]; PSMC2 (BioGRID) [PMID 35701858]; PSMC3 (BioGRID) [PMID 35701858]; PSMC4 (BioGRID) [PMID 35701858]; PSMC5 (BioGRID) [PMID 35701858]; PSMC6 (BioGRID) [PMID 35701858]; PSMD1 (BioGRID) [PMID 35701858]; PSMD10 (BioGRID) [PMID 35701858]; PSMD11 (BioGRID) [PMID 35701858]; PSMD12 (BioGRID) [PMID 35701858]; PSMD13 (BioGRID) [PMID 35701858]; PSMD14 (BioGRID) [PMID 35701858]; PSMD2 (BioGRID) [PMID 35701858]; PSMD3 (BioGRID) [PMID 35701858]; PSMD5 (BioGRID) [PMID 35701858]; PSMD6 (BioGRID) [PMID 35701858]; PSMD8 (BioGRID) [PMID 35701858]; RBPJ (IntAct/BioGRID) [PMID 21102556, 25609649, 35701858, 36129980]; TRIM25 (BioGRID) [PMID 35701858].
RITA1 interacts with YME1L1 (BioGRID) [PMID 35701858].